regulation of systemic arterial blood pressure by hormone (GO:0001990)
Mus musculus, miEAA, GO Annotations indirect mature

microRNAs (2):
mmu-miR-370-3p, mmu-miR-5046
